PMC4636226-pone.0141171.s004.xls-Genes Down mRNA-Unnamed 26
Homo sapiens, Enrichr library Rummagene signatures

Study: PMC4636226
Set type: gene sets mined from supplementary tables of open-access papers
Resource: https://rummagene.com/

Labelled down (83):
FCER1G KCNQ1 CD300A HBB LYN RPS26 PASK SLC25A37 CHD1 RAPGEF6 SC5D SAMSN1 METRNL CRYBG1 CFP SLC2A14 HLA-DRB4 FCER1A CNOT6L RPS17 GLUL PRTN3 IFNGR1 NR4A2 CFD
CST3 ACTN1 LYZ SPON2 SDCBP S100A8 SERPINA1 CCR4 MPO HLA-DRB5 HLA-DRB1 HMOX1 DEFA5 FGL2 PDE4D FCN1 HLA-DQB1 NFE2L2 TXNRD3 FCN2 CSF1R HBA1 FCGR3A IFI30 CCR7
HBD GPR132 RPS26P11 PPP1CB CTSG IFITM3 S100A9 SPI1 HLA-DQB2 IFITM2 FOSL2 NAMPT BACH2 CX3CR1 PFKFB3 ELANE HCK SLC2A3 FCGR3B HLA-DRA MS4A7 HBA2 TYROBP FAM110A CD68
KRT1 TSPAN18 SESN3 CUX1 CDKN1C PIK3CA CREM HLA-DRB3
